Organism: Homo sapiens
Source: ChEA3 tissue library, urinary
Content: genes co-expressed with the factor in samples of this tissue

Co-expressed genes (300):
ZNF728, VN1R85P, BNIP3P30, GUSBP12, MTCO3P10, ZNF733P, RP11-1217F2.22, VCX, VCX3B, ZNF479, INSM2, ZNF209P, FRG1FP, SIGLEC5, AC171558.1, PPP4R3C, MRPS11P1, RP11-928F19.3, RP11-294C11.9, RP11-294C11.3, OR4Q1P, RPL9P33, RP11-294C11.1, ZNF723, RP11-294C11.8,
OR11J5P, AC171558.3, PRSS3P2, GUCA2A, GUSBP10, AC004004.2, RP11-341D18.2, RIC3, RP13-492C18.2, GS1-600G8.4, ATXN3L, ZNF257, VCX3A, RP11-10F11.3, BNIP3P27, OR2AT2P, CT47A11, OR2AT4, XXBAC-BPG248L24.10, ZNF706, RP11-290H9.2, RP11-294C11.5, HAUS6P2, CT47B1, RP11-561N12.2,
OR52D1, RP13-492C18.1, VN1R32P, OR11K1P, VN1R87P, CT47A12, RP11-643A5.1, ZNF98, RNF19A, MAGEC1, VN1R28P, POTEG, RP11-294C11.11, TMEM254, BAGE2, MTND4P4, RP11-294C11.10, PASD1, AC003973.1, RP11-983G14.5, OR51I1, ZFC3H1, ZNF43, OR4H6P, RP11-738O11.13,
RARRES2P8, OR51M1, DEFB115, RP11-1360M22.2, MTATP6P30, VENTXP3, POTED, PRSS2, RP1-321E8.5, GSTM4, LL22NC03-88E1.17, CT47A10, CT47A2, CT47A3, CT47A4, CT47A5, CT47A8, CT47A9, OR51I2, SNTG1, RP11-759A9.2, CT47A1, BMP6P1, MRPL40P1, RP11-420K14.2,
ZNF253, RP11-363E6.1, PCMTD1, SNX31, FAM47A, MACROD2, IGHV1OR21-1, C2orf69P1, RP11-1217F2.21, PCDHB17P, OSBP, GRB7, HRNR, ELL2P3, AL121578.5, KDM1B, FSTL5, RP11-32D4.1, BICRAL, RP11-1217F2.19, FCRLA, MTCYBP29, WASF5P, SGK2, MBNL2,
RP11-90E9.1, TACC1, RPL7P39, IGHVIII-11-1, PAGE1, SECISBP2L, RP11-570J4.2, ZFP3, PRXL2A, CTD-2144E22.11, KCNJ16, AC103563.3, VAV3, COL4A3, RAP1B, RP11-611O2.6, FAM13A, MSMB, ACSM3, ETV6, PRSS1, TBC1D30, ZNF10, MTCO3P4, MTMR10,
OR4M2, SYTL4, MUC15, TRPM7, KRT37, ITPR2, PIK3C2G, KB-1562D12.2, SMARCA2, SLC60A1, RP3-407E4.4, BRI3BPP1, RS1, NF1P9, ZNF486, DKKL1P1, ZNF708, NCOA2, SCNN1G, IGIP, RP11-420K14.6, KCNJ1, NPM1P50, CAB39L, NKAIN1P1,
BNIP3P29, RAB21, ZNF826P, FRY, ZNF254, RP11-368M16.10, TRIM2, IGLV10-54, VPS13C, RP11-810K23.6, MYO6, LA16C-13E4.3, SLC38A4, FBXO25, SLC24A2, TENM1, RP11-269M20.2, CDH12P1, CDH12P3, RP11-974F13, NCOA1, SEMA6D, ZNF626, RP11-310H4.6, ZNF729,
CLMN, PDE1A, MBP, CCNT2, KAT2B, RALBP1, ZNF717, DEFB116, SCGB1D2, IGLVV-58, TOX3, ACBD5, RP11-164A6.1, SOS2, CRYAB, RP11-411B10.4, REEP5, CADPS2, ARFGEF1, KIF16B, NUDT4, NEK2P2, RP11-459D22.1, COBLL1, MAGEA2B,
FTH1P14, CYFIP2, TBC1D15, ZNF93, AC003005.4, OR7E121P, TAB3, NFAT5, BNIP3P36, IGHV2-70, AFTPH, TTTY25P, MFAP3L, CDH12P4, WWP1, SORT1, VN1R84P, SYNE1, CCDC186, IGHV1-12, TRAJ17, VPS13B, AHCYL1, MTCO3P30, CPEB4,
ZNF560, EZH1, CXADRP1, KRT17P4, OR51Q1, MTURN, MTNR1B, ABCD3, TSC22D1, OR11J2P, BNIP3P17, RP11-810K23.10, NLRP13, ACSL1, RP11-613E4.5, ASAH1, RP11-49K24.9, VN1R93P, RBL2, SPINT5P, TIMP3, TSPAN14, HSPA2, TXNIP, COL4A4,
RP11-690D19.4, MAGI1, PHYHIPL, IGHV3-13, ZMIZ1, LRRK2, OR2B4P, ARRDC3, RANBP3L, ZNF229, SPINT4, MGAT4A, EFCAB13, SPAG1, CTD-2160D9.1, GSAP, OCLN, ITSN2, OR2AE1, RP11-460N11.2, RNF180, AP1G1, DEPTOR, RP11-178C3.1, CDH1

Transcription factor: ZNF676 (zinc finger protein 676)
